ZNF117 (zinc finger protein 117)
Homo sapiens, ChEA3 tissue library, all tissues

Content: genes co-expressed with the factor in samples of this tissue

Co-expressed genes (300):
ZNF480, UGGT2, ERV3-1, SNRPGP18, OR7E26P, TIA1, CEP162, PCDHB17P, PGAP1, GNG2, UBLCP1, FNBP1L, ZNF124, LRFN5, RP4-814D15.1, ZNF431, DCC, SLC25A14P1, KRABD5, NREP, NKTR, H3-3A, SLC25A36, FSIP2, RUFY3,
WSB1, N4BP2L2, SOX11, SHOC1, MARCHF6, ODF2L, NEUROD4, FGF13, ZNF564, PTBP2, GSTA4, ZNF280D, CREB1, ASB3, PHIP, MLLT11, C18orf32, SANBR, ZNF714, ZSCAN30, VNN3P, SYNE2, INTU, RPAP2, SRGAP3,
USP15, ZNF382, OGA, ZNF292, TBCK, FZD3, STMN1, SCAI, SSBP2, CREBRF, FABP7P1, ZBTB37, USP33, RP11-255H23.2, PDHA1P1, RB1CC1, ROBO1, MSANTD3-TMEFF1, SPTLC3, SRP9, FER, HOOK3, CCDC144A, MBD5, DPY19L3,
HTN1, LL0XNC01-116E7.4, TEX9, ATP13A5, RPL13P4, JKAMP, TET2, RCN2, ARID4A, PCDHA4, ZDHHC17, EPPIN, LRIG2, BAZ2B, CNTNAP3B, ATF7IP, MAP2, RICTOR, WDR17, RESF1, LGSN, SESTD1, LYRM1, RP11-619A10.1, CCDC30,
ZNF273, ZNF33A, ARGLU1, ELAVL4, EPC1, INKA2, TMEM154, GPALPP1, MIPOL1, MIB1, AC009133.23, CEP170, ALG10B, RANBP17, WNK3, TENM4, PGM2L1, RAB11FIP1P1, NSD3, TIGD1, C9orf72, CCDC14, MEFV, CXADR, INA,
TTC3, PIK3R3, ZNF451, AOC3, CDKL3, ORC4, VN1R110P, RP11-44F14.1, PNISR, ATP1B1P1, CTD-2522E6.4, ZNF254, NLRP12, BLTP1, VN1R76P, DMTF1, AGO3, RNF146, CHD7, ARID1B, ZFP14, CYB5R5, WDFY3, DDX3P1, ALPK1,
PCMTD1, TLR1, TUBA1A, SENP7, ZNF43, FRK, NHLRC2, ZDHHC15, LNPK, STEAP4, CSRNP3, PARGP1, VNN2, AKAP9, RBM5, LINC02210, ZNF300, AP000769.1, PCDH11Y, ZNF675, GCA, PURG, LRRK2, BLOC1S6, ADAMTSL3,
EVI5, KLHL24, SGIP1, TOP2B, AGTPBP1, RP11-927P21.12, ZNF445, VPS50, ZNF738, FABP4, RSPRY1, PCNX4, EPM2AIP1, KALRN, RP11-455G16.1, DENND4C, DOCK11, CDKL5, SMCHD1, MAPK8, GPCPD1, ZNF621, PDE3B, CCT6A3P, TMEM212,
KLF7, CFAP69, RAB11FIP2, ZMYM5, ASPA, RO60, CNTNAP3, MTRNR2L12, SECISBP2, TMEM45A, TAOK1, ACACB, WTIP, ZNF626, STAU2, CEP97, CFLAR, RNF149, TTC14, KMT5B, BMS1P1, PCDHA10, TMEM170B, SCN3A, TMEM260,
CCDC90B, UVSSA, THSD7A, HDAC2, ZNF785, PRXL2A, MAGI1, TMC2, UBXN2B, ELAVL2, TTLL3, ZFHX4, POU5F2, ZEB2, FRY, ARHGAP28, FBXL5, C12orf76, SETBP1, FAM241A, OR7E128P, MXD1, RBM39, LVRN, PIK3C2A,
ATAD2B, CSPG4P12, DENND1B, RP1-229K20.5, TAS2R40, ST18, KIDINS220, HDC, ZNF506, RFX3, KPNA5, TMEM182, CSF3R, PGBD2, INIP, POU2F1, KLHL28, MPV17L, CACNB4, RP11-437B10.1, HUNK, CLK1, GATAD1, CRMP1, VPS13B,
SOX4, ZNF37BP, ZNF644, TP53INP1, CLASP2, JMJD1C, COA5, B4GALNT2, ANKRD10, SCAF11, CDH2, ZNF83, RP11-203I2.2, CLN5, CHD9, SKIDA1, SSH2, BRAF, ZNF91, DNAJB9, RP11-153M7.3, ABCA9, CTD-2554C21.2, OLA1P3, RALGAPA1
